Organism: Mus musculus
Source: miEAA, miRTarBase mature

microRNAs (7):
mmu-miR-5098, mmu-miR-544-5p, mmu-miR-3964, mmu-miR-362-3p, mmu-miR-717, mmu-miR-3097-3p, mmu-miR-329-3p

microRNA set: Glod4
